regulation of peptidyl-tyrosine phosphorylation
Homo sapiens, Harmonizome dataset GO Biological Process Annotations

Any process that modulates the frequency, rate or extent of the phosphorylation of peptidyl-tyrosine. (Gene Ontology, GO_0050730)

Link: http://amigo.geneontology.org/amigo/term/GO:0050730
Set type: biological process
Association: gene-biological process associations from curated gene annotations
Measurement: association by literature curation

Genes (189):
ABI1, ABL1, ACE, ADAM17, ADIPOQ, ADORA1, ADRA2A, ADRA2B, ADRA2C, AFAP1L2, AGT, ANGPT1, ANGPT4, APLP2, APP, ARHGEF2, ARL2BP, ARRB2, CAV1, CBLC, CCK, CCL5, CD24, CD300A, CD36,
CD3E, CD4, CD40, CD44, CD74, CD80, CD81, CEP43, CLCF1, CNTF, CRIPTO, CRLF1, CSF1R, CSF2, CSF3, CSPG4, CTF1, DMTN, DOK7, DVL2, EFNA1, EFNA5, EGF, EGFR, EHD4,
EPGN, EPHA7, EPO, ERBB3, ERBB4, ERCC6, EREG, ERRFI1, FBXW7, FCER1A, FGF10, FGF7, FGFR3, FLT3, GAS6, GATA1, GH1, GHR, GHRL, GPRC5B, GREM1, HAX1, HES1, HES5, HGF,
HPX, HRG, HTR2A, HYAL2, IBTK, ICAM1, IFNA2, IFNG, IFNL1, IGF1, IGF2, IL11, IL12A, IL12B, IL13, IL15, IL18, IL2, IL20, IL21, IL22RA2, IL23A, IL23R, IL24, IL3,
IL31RA, IL4, IL5, IL6, IL6R, IL6ST, INS, ISL1, ITGA5, ITGB1, ITGB2, ITGB3, JAK2, KIT, KITLG, LACRT, LCK, LEP, LIF, LRP8, LRRK1, LYN, MIF, MLST8, MTOR,
MVP, NCK2, NEURL1, NF2, NOD2, NRP1, NTF3, OSM, PAK2, PDCL3, PDGFA, PDGFB, PDGFC, PDGFD, PDGFRB, PLPP3, PPP2CA, PPP2R1A, PRKCA, PRKCD, PRKCE, PRKCZ, PSEN1, PSEN2, PTK2B,
PTK6, PTPN1, PTPN2, PTPN6, RACK1, RAP2B, RAP2C, RELN, RICTOR, RIPK2, SAMSN1, SEMA4D, SFRP1, SFRP2, SH3BP5, SHC1, SNX6, SOCS1, SOCS4, SOCS5, SPINK1, SRCIN1, STK11, SYK, TGFA,
THBS4, TMEM102, TNFRSF14, TNFRSF1A, TNK2, TP53, TREM2, UNC119, VEGFA, VEGFC, VTN, WNT3A, ZFYVE28, ZGPAT
